# hsa-miR-30d

Organism: Homo sapiens
Source: miRecords validated targets

Validated targets (1):
- GNAI2 (G protein subunit alpha i2): PMID 20054866
